# Astrocyte, Embryonic prefrontal cortex

Organism: Homo sapiens
Source: CellMarker 2.0
Tissue: Embryonic prefrontal cortex
Condition: normal

Marker genes (353):
- AASS: single-cell sequencing (PMID 29539641)
- ABAT: single-cell sequencing (PMID 29539641)
- ABCD3: single-cell sequencing (PMID 29539641)
- ABHD3: single-cell sequencing (PMID 29539641)
- ACSBG1: single-cell sequencing (PMID 29539641)
- ACSL6: single-cell sequencing (PMID 29539641)
- ADCYAP1R1: single-cell sequencing (PMID 29539641)
- ADD3: single-cell sequencing (PMID 29539641)
- ADGRB1: single-cell sequencing (PMID 29539641)
- ADGRG1: single-cell sequencing (PMID 29539641)
- ADORA2B: single-cell sequencing (PMID 29539641)
- AGT (angiotensinogen): single-cell sequencing (PMID 29539641)
- AIF1L (allograft inflammatory factor 1 like): single-cell sequencing (PMID 29539641)
- AK4: single-cell sequencing (PMID 29539641)
- ALCAM: single-cell sequencing (PMID 29539641)
- ALDH6A1: single-cell sequencing (PMID 29539641)
- ALDOC: single-cell sequencing (PMID 29539641)
- ALPL: single-cell sequencing (PMID 29539641)
- ANOS1: single-cell sequencing (PMID 29539641)
- ANXA5: single-cell sequencing (PMID 29539641)
- APBB2: single-cell sequencing (PMID 29539641)
- APOE: single-cell sequencing (PMID 29539641)
- AQP4 (aquaporin 4): single-cell sequencing (PMID 29539641)
- ARHGEF26: single-cell sequencing (PMID 29539641)
- ATP13A4: single-cell sequencing (PMID 29539641)
- ATP1A2: single-cell sequencing (PMID 29539641)
- ATP1B2 (ATPase Na+/K+ transporting subunit beta 2): single-cell sequencing (PMID 29539641)
- B2M: single-cell sequencing (PMID 29539641)
- B3GLCT: reported as B3GALTL; single-cell sequencing (PMID 29539641)
- BBS2: single-cell sequencing (PMID 29539641)
- BCAN: single-cell sequencing (PMID 29539641)
- BCAP29: single-cell sequencing (PMID 29539641)
- BCHE: single-cell sequencing (PMID 29539641)
- BCL11A: single-cell sequencing (PMID 29539641)
- BDH2 (3-hydroxybutyrate dehydrogenase 2): single-cell sequencing (PMID 29539641)
- BEX1: single-cell sequencing (PMID 29539641)
- BMAL1: single-cell sequencing (PMID 29539641)
- BMP7: single-cell sequencing (PMID 29539641)
- BMPR1B: single-cell sequencing (PMID 29539641)
- BRINP3: single-cell sequencing (PMID 29539641)
- BRINP3-DT: reported as LINC01351; single-cell sequencing (PMID 29539641)
- BTBD17: single-cell sequencing (PMID 29539641)
- C1orf122: single-cell sequencing (PMID 29539641)
- C2orf72: single-cell sequencing (PMID 29539641)
- C3orf70: single-cell sequencing (PMID 29539641)
- CA12: single-cell sequencing (PMID 29539641)
- CAMK2G: single-cell sequencing (PMID 29539641)
- CASTOR1: reported as GATSL3; single-cell sequencing (PMID 29539641)
- CBR1: single-cell sequencing (PMID 29539641)
- CBS: single-cell sequencing (PMID 29539641)
- CCDC80: single-cell sequencing (PMID 29539641)
- CD24: single-cell sequencing (PMID 29539641)
- CD63 (CD63 molecule): single-cell sequencing (PMID 29539641)
- CD82: single-cell sequencing (PMID 29539641)
- CD9: single-cell sequencing (PMID 29539641)
- CDC42EP1: single-cell sequencing (PMID 29539641)
- CDC42EP4 (CDC42 effector protein 4): single-cell sequencing (PMID 29539641)
- CLDN10: single-cell sequencing (PMID 29539641)
- CLU: single-cell sequencing (PMID 29539641)
- CNN3: single-cell sequencing (PMID 29539641)
- COMT: single-cell sequencing (PMID 29539641)
- CPNE5 (copine 5): single-cell sequencing (PMID 29539641)
- CRYL1: single-cell sequencing (PMID 29539641)
- CSPG5: single-cell sequencing (PMID 29539641)
- CSRP2: single-cell sequencing (PMID 29539641)
- CST3: single-cell sequencing (PMID 29539641)
- CTSL: single-cell sequencing (PMID 29539641)
- CXCL14: single-cell sequencing (PMID 29539641)
- CYP51A1: single-cell sequencing (PMID 29539641)
- DAG1: single-cell sequencing (PMID 29539641)
- DARS1: reported as DARS; single-cell sequencing (PMID 29539641)
- DBI: single-cell sequencing (PMID 29539641)
- DBX2 (developing brain homeobox 2): single-cell sequencing (PMID 29539641)
- DCN: single-cell sequencing (PMID 29539641)
- DCXR: single-cell sequencing (PMID 29539641)
- DDAH1: single-cell sequencing (PMID 29539641)
- DDR1: single-cell sequencing (PMID 29539641)
- DHCR7: single-cell sequencing (PMID 29539641)
- DIO2: single-cell sequencing (PMID 29539641)
- DKK3: single-cell sequencing (PMID 29539641)
- DNER: single-cell sequencing (PMID 29539641)
- DOK5: single-cell sequencing (PMID 29539641)
- DTNA: single-cell sequencing (PMID 29539641)
- EDNRB: single-cell sequencing (PMID 29539641)
- EEPD1: single-cell sequencing (PMID 29539641)
- EFEMP2: single-cell sequencing (PMID 29539641)
- EFHD2: single-cell sequencing (PMID 29539641)
- EFNA1: single-cell sequencing (PMID 29539641)
- ELAVL4: single-cell sequencing (PMID 29539641)
- ELN: single-cell sequencing (PMID 29539641)
- ELOVL2: single-cell sequencing (PMID 29539641)
- ELOVL5: single-cell sequencing (PMID 29539641)
- EMC2: single-cell sequencing (PMID 29539641)
- ENHO: single-cell sequencing (PMID 29539641)
- ETV1: single-cell sequencing (PMID 29539641)
- ETV5: single-cell sequencing (PMID 29539641)
- F3: single-cell sequencing (PMID 29539641)
- FABP5: single-cell sequencing (PMID 29539641)
- FABP7: single-cell sequencing (PMID 29539641)
- FADS2: single-cell sequencing (PMID 29539641)
- FAM107A: single-cell sequencing (PMID 29539641)
- FAM181B (family with sequence similarity 181 member B): single-cell sequencing (PMID 29539641)
- FAT1: single-cell sequencing (PMID 29539641)
- FBLN2: single-cell sequencing (PMID 29539641)
- FERMT2: single-cell sequencing (PMID 29539641)
- FXYD1: single-cell sequencing (PMID 29539641)
- G6PC3: single-cell sequencing (PMID 29539641)
- GATM: single-cell sequencing (PMID 29539641)
- GDPD2: single-cell sequencing (PMID 29539641)
- GFAP: single-cell sequencing (PMID 29539641)
- GJA1: single-cell sequencing (PMID 29539641)
- GLUD1: single-cell sequencing (PMID 29539641)
- GLUL: single-cell sequencing (PMID 29539641)
- GNG11: single-cell sequencing (PMID 29539641)
- GNG12: single-cell sequencing (PMID 29539641)
- GNG5: single-cell sequencing (PMID 29539641)
- GNG7: single-cell sequencing (PMID 29539641)
- GNPTG: single-cell sequencing (PMID 29539641)
- GPM6B (glycoprotein M6B): single-cell sequencing (PMID 29539641)
- GPR137B: single-cell sequencing (PMID 29539641)
- GPR37L1: single-cell sequencing (PMID 29539641)
- GPRC5B: single-cell sequencing (PMID 29539641)
- GPX3: single-cell sequencing (PMID 29539641)
- GRB14: single-cell sequencing (PMID 29539641)
- GRM3: single-cell sequencing (PMID 29539641)
- GULP1: single-cell sequencing (PMID 29539641)
- H2AZ1: reported as H2AFZ; single-cell sequencing (PMID 29539641)
- HADHB: single-cell sequencing (PMID 29539641)
- HAPLN1: single-cell sequencing (PMID 29539641)
- HAPLN3: single-cell sequencing (PMID 29539641)
- HDAC2: single-cell sequencing (PMID 29539641)
- HES1 (hes family bHLH transcription factor 1): single-cell sequencing (PMID 29539641)
- HES4: single-cell sequencing (PMID 29539641)
- HES5: single-cell sequencing (PMID 29539641)
- HEY1: single-cell sequencing (PMID 29539641)
- HLA-A: single-cell sequencing (PMID 29539641)
- HLA-B: single-cell sequencing (PMID 29539641)
- HLA-C: single-cell sequencing (PMID 29539641)
- HMGCS1 (3-hydroxy-3-methylglutaryl-CoA synthase 1): single-cell sequencing (PMID 29539641)
- HNMT: single-cell sequencing (PMID 29539641)
- HOPX: single-cell sequencing (PMID 29539641)
- HSD17B12: single-cell sequencing (PMID 29539641)
- HSPB1: single-cell sequencing (PMID 29539641)
- HTRA1: single-cell sequencing (PMID 29539641)
- ID1: single-cell sequencing (PMID 29539641)
- ID2: single-cell sequencing (PMID 29539641)
- ID4: single-cell sequencing (PMID 29539641)
- IDI1: single-cell sequencing (PMID 29539641)
- IFI27L1: single-cell sequencing (PMID 29539641)
- IFITM3: single-cell sequencing (PMID 29539641)
- IGFBP4 (insulin like growth factor binding protein 4): single-cell sequencing (PMID 29539641)
- IGFBPL1: single-cell sequencing (PMID 29539641)
- IL33: single-cell sequencing (PMID 29539641)
- ITGAV: single-cell sequencing (PMID 29539641)
- ITM2C: single-cell sequencing (PMID 29539641)
- ITPR2: single-cell sequencing (PMID 29539641)
- JPT1: reported as HN1; single-cell sequencing (PMID 29539641)
- JUN: single-cell sequencing (PMID 29539641)
- KCNE5: single-cell sequencing (PMID 29539641)
- KCNJ10: single-cell sequencing (PMID 29539641)
- KLHDC8A: single-cell sequencing (PMID 29539641)
- LAMB2: single-cell sequencing (PMID 29539641)
- LEPROT: single-cell sequencing (PMID 29539641)
- LGALS1: single-cell sequencing (PMID 29539641)
- LGALS3: single-cell sequencing (PMID 29539641)
- LGALS3BP: single-cell sequencing (PMID 29539641)
- LGI1: single-cell sequencing (PMID 29539641)
- LIFR (LIF receptor subunit alpha): single-cell sequencing (PMID 29539641)
- LINC00943: single-cell sequencing (PMID 29539641)
- LIPA: single-cell sequencing (PMID 29539641)
- LITAF: single-cell sequencing (PMID 29539641)
- LIX1: single-cell sequencing (PMID 29539641)
- LRATD2: reported as FAM84B; single-cell sequencing (PMID 29539641)
- LRIG1: single-cell sequencing (PMID 29539641)
- LRP4: single-cell sequencing (PMID 29539641)
- LRRC10B: single-cell sequencing (PMID 29539641)
- LRRC17: single-cell sequencing (PMID 29539641)
- LRRC3B: single-cell sequencing (PMID 29539641)
- LRRN3: single-cell sequencing (PMID 29539641)
- LRRTM3: single-cell sequencing (PMID 29539641)
- LUZP2: single-cell sequencing (PMID 29539641)
- LYN: single-cell sequencing (PMID 29539641)
- MAGT1: single-cell sequencing (PMID 29539641)
- MASP1: single-cell sequencing (PMID 29539641)
- MEIS1: single-cell sequencing (PMID 29539641)
- MFGE8: single-cell sequencing (PMID 29539641)
- MGLL: single-cell sequencing (PMID 29539641)
- MIR9-1HG: reported as C1orf61; single-cell sequencing (PMID 29539641)
- MLC1: single-cell sequencing (PMID 29539641)
- MLLT11: single-cell sequencing (PMID 29539641)
- MMD2: single-cell sequencing (PMID 29539641)
- MRC2: single-cell sequencing (PMID 29539641)
- MSMO1: single-cell sequencing (PMID 29539641)
- MT1E: single-cell sequencing (PMID 29539641)
- MT2A: single-cell sequencing (PMID 29539641)
- MT3: single-cell sequencing (PMID 29539641)
- MYO10: single-cell sequencing (PMID 29539641)
- MYORG: reported as KIAA1161; single-cell sequencing (PMID 29539641)
- NCAN: single-cell sequencing (PMID 29539641)
- NDRG2: single-cell sequencing (PMID 29539641)
- NEUROD6: single-cell sequencing (PMID 29539641)
- NHERF1: single-cell sequencing (PMID 29539641)
- NHSL1-AS1: single-cell sequencing (PMID 29539641)
- NKAIN4: single-cell sequencing (PMID 29539641)
- NLGN3: single-cell sequencing (PMID 29539641)
- NOTCH2: single-cell sequencing (PMID 29539641)
- NOTCH3: single-cell sequencing (PMID 29539641)
- NPNT: single-cell sequencing (PMID 29539641)
- NSG1: single-cell sequencing (PMID 29539641)
- NT5E: single-cell sequencing (PMID 29539641)
- NTRK2: single-cell sequencing (PMID 29539641)
- OAT: single-cell sequencing (PMID 29539641)
- OCIAD2: single-cell sequencing (PMID 29539641)
- OLFM2: single-cell sequencing (PMID 29539641)
- P3H4: single-cell sequencing (PMID 29539641)
- P4HA1: single-cell sequencing (PMID 29539641)
- PAQR8: single-cell sequencing (PMID 29539641)
- PBXIP1: single-cell sequencing (PMID 29539641)
- PDGFRB: single-cell sequencing (PMID 29539641)
- PDLIM3: single-cell sequencing (PMID 29539641)
- PDLIM5 (PDZ and LIM domain 5): single-cell sequencing (PMID 29539641)
- PDPN: single-cell sequencing (PMID 29539641)
- PEA15: single-cell sequencing (PMID 29539641)
- PHACTR2: single-cell sequencing (PMID 29539641)
- PHGDH: single-cell sequencing (PMID 29539641)
- PHYHIPL: single-cell sequencing (PMID 29539641)
- PLAGL1: single-cell sequencing (PMID 29539641)
- PLCD1: single-cell sequencing (PMID 29539641)
- PLEC: single-cell sequencing (PMID 29539641)
- PLEKHB1: single-cell sequencing (PMID 29539641)
- PLIN3: single-cell sequencing (PMID 29539641)
- PLPP3: reported as PPAP2B; single-cell sequencing (PMID 29539641)
- PLTP: single-cell sequencing (PMID 29539641)
- PMP22: single-cell sequencing (PMID 29539641)
- PNPLA3: single-cell sequencing (PMID 29539641)
- PON2 (paraoxonase 2): single-cell sequencing (PMID 29539641)
- PPP1R16A: single-cell sequencing (PMID 29539641)
- PPP1R17 (protein phosphatase 1 regulatory subunit 17): single-cell sequencing (PMID 29539641)
- PRCP: single-cell sequencing (PMID 29539641)
- PREX1: single-cell sequencing (PMID 29539641)
- PRODH: single-cell sequencing (PMID 29539641)
- PRR5: single-cell sequencing (PMID 29539641)
- PRSS35: single-cell sequencing (PMID 29539641)
- PSAT1: single-cell sequencing (PMID 29539641)
- PTMA: single-cell sequencing (PMID 29539641)
- PTN: single-cell sequencing (PMID 29539641)
- PTPRZ1: single-cell sequencing (PMID 29539641)
- PTTG1IP: single-cell sequencing (PMID 29539641)
- QKI: single-cell sequencing (PMID 29539641)
- RAB31: single-cell sequencing (PMID 29539641)
- RAB34: single-cell sequencing (PMID 29539641)
- RAMP1: single-cell sequencing (PMID 29539641)
- RAMP3: single-cell sequencing (PMID 29539641)
- RAP1GAP: single-cell sequencing (PMID 29539641)
- RASSF4: single-cell sequencing (PMID 29539641)
- RBFOX2 (RNA binding fox-1 homolog 2): single-cell sequencing (PMID 29539641)
- RCN1: single-cell sequencing (PMID 29539641)
- RFX4: single-cell sequencing (PMID 29539641)
- RGCC (regulator of cell cycle): single-cell sequencing (PMID 29539641)
- RGMA: single-cell sequencing (PMID 29539641)
- RGS20: single-cell sequencing (PMID 29539641)
- RHOC: single-cell sequencing (PMID 29539641)
- RIT2: single-cell sequencing (PMID 29539641)
- ROBO3: single-cell sequencing (PMID 29539641)
- RTN1: single-cell sequencing (PMID 29539641)
- S100A13: single-cell sequencing (PMID 29539641)
- S100A16: single-cell sequencing (PMID 29539641)
- S100B: single-cell sequencing (PMID 29539641)
- S1PR1: single-cell sequencing (PMID 29539641)
- SASH1 (SAM and SH3 domain containing 1): single-cell sequencing (PMID 29539641)
- SCD: single-cell sequencing (PMID 29539641)
- SCRG1: single-cell sequencing (PMID 29539641)
- SDC3: single-cell sequencing (PMID 29539641)
- SELENBP1 (selenium binding protein 1): single-cell sequencing (PMID 29539641)
- SEMA6A: single-cell sequencing (PMID 29539641)
- SEMA6D: single-cell sequencing (PMID 29539641)
- SERPINB6: single-cell sequencing (PMID 29539641)
- SERPINE2: single-cell sequencing (PMID 29539641)
- SEZ6L: single-cell sequencing (PMID 29539641)
- SFXN5 (sideroflexin 5): single-cell sequencing (PMID 29539641)
- SHISA4: single-cell sequencing (PMID 29539641)
- SIRPA: single-cell sequencing (PMID 29539641)
- SLC13A5: single-cell sequencing (PMID 29539641)
- SLC15A2: single-cell sequencing (PMID 29539641)
- SLC1A2: single-cell sequencing (PMID 29539641)
- SLC1A3: single-cell sequencing (PMID 29539641)
- SLC1A4: single-cell sequencing (PMID 29539641)
- SLC25A18: single-cell sequencing (PMID 29539641)
- SLC38A3 (solute carrier family 38 member 3): single-cell sequencing (PMID 29539641)
- SLC39A12 (solute carrier family 39 member 12): single-cell sequencing (PMID 29539641)
- SLC3A2: single-cell sequencing (PMID 29539641)
- SLC4A4: single-cell sequencing (PMID 29539641)
- SLC6A1: single-cell sequencing (PMID 29539641)
- SLCO1C1: single-cell sequencing (PMID 29539641)
- SLITRK2: single-cell sequencing (PMID 29539641)
- SMIM30: reported as LINC00998; single-cell sequencing (PMID 29539641)
- SNX3: single-cell sequencing (PMID 29539641)
- SNX5: single-cell sequencing (PMID 29539641)
- SOAT1: single-cell sequencing (PMID 29539641)
- SOX11: single-cell sequencing (PMID 29539641)
- SOX2: single-cell sequencing (PMID 29539641)
- SOX4: single-cell sequencing (PMID 29539641)
- SOX8: single-cell sequencing (PMID 29539641)
- SOX9: single-cell sequencing (PMID 29539641)
- SPARCL1: single-cell sequencing (PMID 29539641)
- SPATA6: single-cell sequencing (PMID 29539641)
- SPON1: single-cell sequencing (PMID 29539641)
- SPRY1: single-cell sequencing (PMID 29539641)
- SPRY2: single-cell sequencing (PMID 29539641)
- STMN1: single-cell sequencing (PMID 29539641)
- STON2: single-cell sequencing (PMID 29539641)
- SYPL1: single-cell sequencing (PMID 29539641)
- SYT1: single-cell sequencing (PMID 29539641)
- TAGLN3: single-cell sequencing (PMID 29539641)
- TBC1D10A: single-cell sequencing (PMID 29539641)
- TCF7L2: single-cell sequencing (PMID 29539641)
- TCIM: reported as C8orf4; single-cell sequencing (PMID 29539641)
- TECPR2: single-cell sequencing (PMID 29539641)
- TEX264: single-cell sequencing (PMID 29539641)
- TFPI: single-cell sequencing (PMID 29539641)
- THBS3: single-cell sequencing (PMID 29539641)
- TIMP1: single-cell sequencing (PMID 29539641)
- TIMP3: single-cell sequencing (PMID 29539641)
- TM7SF2: single-cell sequencing (PMID 29539641)
- TMEM132B: single-cell sequencing (PMID 29539641)
- TMSB10: single-cell sequencing (PMID 29539641)
- TMSB15A: single-cell sequencing (PMID 29539641)
- TMT1A: single-cell sequencing (PMID 29539641)
- TNC (tenascin C): single-cell sequencing (PMID 29539641)
- TNFRSF19: single-cell sequencing (PMID 29539641)
- TOR1AIP1: single-cell sequencing (PMID 29539641)
- TP53I3: single-cell sequencing (PMID 29539641)
- TRIB2: single-cell sequencing (PMID 29539641)
- TRIL: single-cell sequencing (PMID 29539641)
- TRIM47: single-cell sequencing (PMID 29539641)
- TSC22D4: single-cell sequencing (PMID 29539641)
- TSPAN3: single-cell sequencing (PMID 29539641)
- TSPAN6: single-cell sequencing (PMID 29539641)
- TSPAN7: single-cell sequencing (PMID 29539641)
- TTYH1: single-cell sequencing (PMID 29539641)
- TTYH2: single-cell sequencing (PMID 29539641)
- TUBB: single-cell sequencing (PMID 29539641)
- TUBB3: single-cell sequencing (PMID 29539641)
- UBL3: single-cell sequencing (PMID 29539641)
- UCHL1: single-cell sequencing (PMID 29539641)
- VCAM1: single-cell sequencing (PMID 29539641)
- VEPH1: single-cell sequencing (PMID 29539641)
- VIM: single-cell sequencing (PMID 29539641)
- WSCD1: single-cell sequencing (PMID 29539641)
- YIF1A (Yip1 interacting factor homolog A, membrane trafficking protein): single-cell sequencing (PMID 29539641)
- ZFP36L1: single-cell sequencing (PMID 29539641)
- ZFP36L2: single-cell sequencing (PMID 29539641)
- ZFYVE21: single-cell sequencing (PMID 29539641)

Cell Ontology: CL:0000127
Papers: A single-cell RNA-seq survey of the developmental landscape of the human prefrontal cortex. Nature 2018 (PMID 29539641)
